Phenotype: embryonic/larval foregut
Species: Drosophila melanogaster
Database: FlyBase phenotype annotations (phenotypic class, or the anatomical structure affected)
Description: Anterior-most part of the embryonic/larval alimentary canal. It opens anteriorly at the mouth and is composed of the atrium (to which the salivary glands are attached), the pharynx, and the esophagus and part of the proventriculus.
Identifier: FBbt:00001862
Synonyms: foreintestine; larval foregut
Parent terms: is a foregut; is a anterior ectoderm derivative; part of embryonic/larval gut
Child terms with annotated genes: foregut imaginal ring (4); embryonic/larval dorsal pouch (4); hypopharyngeal lobe (1); embryonic/larval pharynx (13); embryonic/larval esophagus (9); larval foregut atrium (1); embryonic/larval foregut sensillum (1)

Genes whose perturbation gives this phenotype (15):
- dib (disembodied): dib<unspecified> PMID:12676319
- shd (shade): shd<unspecified> PMID:12676319
- Gsc (Goosecoid): Gsc<2> (embryonic stage) PMID:8670808
- thr (three rows): thr<k07336> (embryonic stage) PMID:9927461; thr<k01302> (embryonic stage) PMID:9927461
- fand (fandango): fand<k04221> (embryonic stage) PMID:9927461
- crb (crumbs): crb<S87-9> (embryonic stage) PMID:28306104; crb<D88-7> (embryonic stage) PMID:28306104; crb<D88-9> (embryonic stage) PMID:28306104; 3 more
- fkh (fork head): fkh<6> (embryonic stage) PMID:8948580; fkh<6> PMID:17070515
- hop (hopscotch): hop<T42> (embryonic stage) PMID:9032284
- hh (hedgehog): hh<21> (embryonic stage) PMID:7601002
- stmA (stambha A): stmA<12> (embryonic stage) PMID:8150294; stmA<7> (embryonic stage) PMID:8150294
- sad (shadow): sad<unspecified> PMID:12676319
- N (Notch): N<55e11> (embryonic stage) PMID:9178258
- ripp (rippchen): ripp<unspecified> PMID:12676319
- spo (spook): spo<unspecified> PMID:12676319
- dpp (decapentaplegic): dpp<H48> (embryonic stage) PMID:7601002

Further genes annotated to more specific terms (24):
barr, bcd, br, btd, cact, cnc, croc, Dfd, dsl, ea, ems, hid, hkb, ida, kn, l(1)air6, l(1)dd3, mor, ppl, Raf, rols, Tm1, tor, wal
